Relations of Homo sapiens HSPB1 in MSigDB transcription factor motif sets, through Pathway Commons

HSPB1 has its expression controlled by HSF1; MAZ; MEF2A; SP1.